Organism: Homo sapiens
Source: Enrichr library DisGeNET
Set type: genes associated with a disease
Resource: https://www.disgenet.org

Genes (10):
ALK, CSF3, IGH, BCL6, ACP3, CRP, MME, BCL2, KMT2A, SLC3A2

Gene set: Angioendotheliomatosis
